# BHLHE41

Organism: Homo sapiens
Source: miEAA, miRTarBase mature

microRNAs (2):
hsa-miR-186-5p, hsa-miR-335-5p
